primary ciliary dyskinesia 34
Drosophila melanogaster, Alliance of Genome Resources disease annotations

A primary ciliary dyskinesia that is characterized by autosomal recessive inheritance with childhood onset of recurrent sinopulmonary infections and male infertility and has material basis in homozygous mutation in the DNAJB13 gene on chromosome 11q13.

Identifier: DOID:0110610
Synonyms: CILD34; CILIARY DYSKINESIA, PRIMARY, 34, WITHOUT SITUS INVERSUS
Parent terms: is a primary ciliary dyskinesia
Evidence codes: IEA electronic annotation

Associated genes (1):
- CG12020 (uncharacterized protein): implicated via orthology, IEA based on DNAJB13 (Hsa)
